Organism: Mus musculus
Source: MSigDB 2026.2.Mm, Mammalian Phenotype Ontology

Members (88):
Clic5, Flt3l, Scarb2, Cd177, Myd88, Susd6, Ldlrad4, Spns2, Morrbid, Snrnp40, Tifab, Atf4, Trap1, Lmbr1l, Ifnar1, Synj1, Fabp1, Micu1, Ticam1, Mir146, Mospd2, Ccr2, Cdkn1a, Zswim1, Arhgap15,
Rel, Mtor, Gpr68, Coro1a, Stk26, Itga4, Nras, Cebpa, Mir142, Fam3d, Arid4a, Zfp574, Ly6a, Atn1, Lgals3, Csf3, Sorbs1, Ccr3, Fbxo36, Clec4e, Csf3r, Atp2b1, Pdia6, Nr4a1, Gnmt,
Trem1, Ifnb1, Stim1, Pycr2, Cx3cl1, Tmem127, Sell, Grp, Mfap2, Lta, Serpinb2, Gpsm3, Tnfrsf1a, Galnt3, Qpctl, Cx3cr1, Mslnl, C1ql3, Son, Hmox2, Slfn2, Itgae, Irf8, Adgrf5, Lmo2,
Trim39, Rag2, Prss27, Hbs1l, Kiss1r, Csf1r, Elmod1, Chd7, Rbm7, Duoxa2, Csf1, Cnn2, Glra2

Set: MP_DECREASED_MONOCYTE_CELL_NUMBER
reduced count of the large, phagocytic mononuclear leukocytes produced in the vertebrate bone marrow and released into the blood
Exact source: MP:0000223
